MP_DECREASED_LEYDIG_CELL_NUMBER
Mus musculus, MSigDB 2026.2.Mm, Mammalian Phenotype Ontology

decreased number of the interstitial cells found adjacent to the seminiferous tubules in the testicle that produce testosterone in the presence of luteinizing hormone

Exact source: MP:0005536

Members (22):
Sgpl1 Kiss1r Gnrh1 Bcl2l2 Acox1 Nhlh2 Wdr11 Sh2b1 Ar Egr1 Bmi1 Dhh Wwox Fam20c Prokr2 Plekha1 Lhcgr Sirt1 Cdk4 Bcs1l Nf1 Lhb
